microRNA set: gamma-glutamylaminecyclotransferase activity (GO:0061929)
Species: Homo sapiens
Database: miEAA, GO Annotations indirect mature

microRNAs (4):
hsa-miR-3907, hsa-miR-4790-3p, hsa-miR-5191, hsa-miR-521
